GO term: NAD+ poly-ADP-ribosyltransferase activity
Species: Rattus norvegicus
Database: Gene Ontology annotations
Description: Catalysis of the reaction: NAD+ + (ADP-D-ribosyl)(n)-acceptor = nicotinamide + (ADP-D-ribosyl)(n+1)-acceptor.
Identifier: GO:0003950
Synonyms: NAD ADP-ribosyltransferase activity
Parent terms: is a pentosyltransferase activity
Aspect: molecular function
Evidence codes: IBA biological aspect of ancestor; IDA direct assay; IEA electronic annotation; IMP mutant phenotype; ISO sequence orthology; ISS sequence or structural similarity

Genes annotated directly (7):
- Sirt2 (sirtuin 2): enables, ISO
- Art1 (ADP-ribosyltransferase 1): enables, IBA; IEA; ISO
- Parp1 (poly (ADP-ribose) polymerase 1): enables, IDA PMID:15857403; IDA PMID:16302026; IMP (has input Smad3) PMID:22073128; IEA; 3 more
- Parp6 (poly (ADP-ribose) polymerase family, member 6): enables, IEA; IBA
- Parp8 (poly (ADP-ribose) polymerase family, member 8): enables, IEA; IBA
- Parp12 (poly (ADP-ribose) polymerase family, member 12): enables, IEA; IBA
- Parp9 (poly (ADP-ribose) polymerase family, member 9): enables, IBA; ISO

Genes annotated directly: enables, IEA; IBA; ISO (5):
Parp11 Parp14 Parp16 Tiparp Tnks2

Genes annotated directly: enables, IEA; ISO (6):
- Parp10 (poly (ADP-ribose) polymerase family, member 10)
- Parp2 (poly (ADP-ribose) polymerase 2)
- Parp3 (poly (ADP-ribose) polymerase family, member 3)
- Parp4 (poly (ADP-ribose) polymerase family, member 4)
- Sirt4 (sirtuin 4)
- Tnks (tankyrase)

Genes annotated directly: enables, IBA (5):
- Ankrd66 (ankyrin repeat domain 66)
- Art2b (ADP-ribosyltransferase 2b)
- Art3 (ADP-ribosyltransferase 3)
- Art4 (ADP-ribosyltransferase 4)
- Art5 (ADP-ribosyltransferase 5)

Shown not to apply (2):
- Parp9 : enables, ISO
- Zc3hav1 (zinc finger CCCH-type containing, antiviral 1): enables, ISO
